microRNA set: Tmem109
Species: Mus musculus
Database: miEAA, miRTarBase mature

microRNAs (5):
mmu-miR-149-5p, mmu-miR-15a-5p, mmu-miR-324-3p, mmu-miR-34b-5p, mmu-miR-9-5p
